GO term: negative regulation of stem cell proliferation
Species: Gallus gallus
Database: Gene Ontology annotations
Description: Any process that stops, prevents or reduces the frequency, rate or extent of stem cell proliferation.
Identifier: GO:2000647
Parent terms: is a negative regulation of cell population proliferation; is a regulation of stem cell proliferation
Regulates: negatively regulates stem cell proliferation
Aspect: biological process
Evidence codes: IEA electronic annotation

Genes annotated directly (2):
- FERMT1 (fermitin family member 1): involved in, IEA
- KDF1 (keratinocyte differentiation factor 1): involved in, IEA
